GDP-mannose 4,6-dehydratase activity
Drosophila melanogaster, Gene Ontology annotations

Catalysis of the reaction: GDP-alpha-D-mannose = GDP-4-dehydro-6-deoxy-alpha-D-mannose + H2O.

Identifier: GO:0008446
Parent terms: is a hydro-lyase activity
Aspect: molecular function
Evidence codes: IBA biological aspect of ancestor; IDA direct assay; IEA electronic annotation; IMP mutant phenotype

Genes annotated directly (1):
- Gmd (GDP-mannose 4,6-dehydratase): enables, IDA PMID:16650000; IMP PMID:17329366; IEA; IBA
